# ITP metabolic process

Organism: Macaca mulatta
Source: Gene Ontology annotations
Aspect: biological process
Evidence codes: IEA electronic annotation

The chemical reactions and pathways involving ITP, inosine triphosphate.

Genes annotated directly (2):
- AK3 (adenylate kinase 3): involved in, IEA
- AK4 (adenylate kinase 4): involved in, IEA

Identifier: GO:0046041
Synonyms: ITP metabolism
Parent terms: is a nucleoside triphosphate metabolic process; is a purine ribonucleotide metabolic process; is a purine ribonucleoside triphosphate metabolic process
